# positive regulation of transcription by RNA polymerase II

Organism: Candida tropicalis MYA-3404
Source: Gene Ontology annotations
Aspect: biological process
Evidence codes: IEA electronic annotation

Any process that activates or increases the frequency, rate or extent of transcription from an RNA polymerase II promoter.

Genes annotated directly: acts upstream of or within, IEA (55):
AHR1 CTA4 SFL2 GRF10 YBP1 EFH1 HMS1 MET4 CRZ1 CPH2 BCR1 CTF1 RPN4 UPC2 RTG3 STP1 GCN4 PUT3 ACE2 GAT1 GLN3 MBP1 BAS1 ZCF25 STP2
FLO8 SWI4 MRR1 LYS14 MSS11 ZCF20 CTRG_03210 ZCF21 SFU1 CTA8 LYS144 TOR1 GCN5 CTA26 INO2 NDT80 TYE7 FHL1 SWI6 WOR1 TBF1 SET1 HAC1 ASG1 AFT2
PDC2 RTG1 MAC1 TEC1 GPX3

Further genes annotated to more specific terms (12):
- ASH1 (DNA-binding transcription repressor)
- CDC5 (polo kinase)
- CPH1 (homeodomain family transcription factor)
- CTRG_03606 (uncharacterized protein)
- GLE1 (nucleoporin)
- HMO1 (Hmo1p)
- HST7 (mitogen-activated protein kinase kinase)
- MCM1 (transcription factor)
- REP1 (Rep1p)
- SFP1 (zinc-coordinating transcription factor)
- SNF5 (Snf5p)
- SWI1 (Swi1p)

Identifier: GO:0045944
Synonyms: activation of transcription from RNA polymerase II promoter; positive regulation of transcription from Pol II promoter; positive regulation of transcription from RNA polymerase II promoter; stimulation of transcription from RNA polymerase II promoter; up regulation of transcription from RNA polymerase II promoter; up-regulation of transcription from RNA polymerase II promoter
Parent terms: is a regulation of transcription by RNA polymerase II; is a positive regulation of DNA-templated transcription
Regulates: positively regulates transcription by RNA polymerase II
Child terms with annotated genes: carbon catabolite activation of transcription from RNA polymerase II promoter (4); positive regulation of ribosomal protein gene transcription by RNA polymerase II (1); positive regulation of pseudohyphal growth by positive regulation of transcription from RNA polymerase II promoter (14)
